microRNA set: positive regulation of DNA metabolic process (GO:0051054)
Species: Mus musculus
Database: miEAA, GO Annotations indirect mature

microRNAs (23):
mmu-let-7b-5p, mmu-miR-133a-3p, mmu-miR-15a-5p, mmu-miR-1a-3p, mmu-miR-223-3p, mmu-miR-296-3p, mmu-miR-298-5p, mmu-miR-30a-5p, mmu-miR-30b-5p, mmu-miR-30c-5p, mmu-miR-30d-5p, mmu-miR-30e-5p, mmu-miR-324-3p, mmu-miR-344d-3p, mmu-miR-344e-3p, mmu-miR-384-5p, mmu-miR-410-3p, mmu-miR-466d-5p, mmu-miR-466i-5p, mmu-miR-466k, mmu-miR-466l-5p, mmu-miR-758-3p, mmu-miR-7b-5p
